H4/H2A histone acetyltransferase complex
Xenopus tropicalis, Gene Ontology annotations

A multisubunit complex that catalyzes the acetylation of histones H4 and H2A.

Identifier: GO:0043189
Synonyms: H4/H2A HAT complex
Parent terms: is a H4 histone acetyltransferase complex
Child terms with annotated genes: NuA4 histone acetyltransferase complex (20)
Aspect: cellular component
Evidence codes: IEA electronic annotation

Genes annotated directly (1):
- mrgbp (MRG/MORF4L binding protein): part of, IEA

Further genes annotated to more specific terms (19):
- actl6b (actin like 6B)
- yeats2 (YEATS domain containing 2)
- ep400 (E1A binding protein p400)
- trrap (transformation/transcription domain-associated protein)
- ruvbl2 (RuvB like AAA ATPase 2)
- actg1 (actin gamma 1)
- kat5 (K(lysine) acetyltransferase 5)
- kat8 (K(lysine) acetyltransferase 8)
- ruvbl1 (RuvB like AAA ATPase 1)
- epc1 (enhancer of polycomb homolog 1)
- meaf6 (MYST/Esa1-associated factor 6)
- LOC100145162 (E1A-binding protein p400)
- epc2 (enhancer of polycomb homolog 2)
- ing3 (inhibitor of growth family member 3)
- actl6a (actin like 6A)
- morf4l1 (mortality factor 4 like 1)
- mbtd1 (mbt domain containing 1)
- brd8 (bromodomain containing 8)
- dmap1 (DNA methyltransferase 1 associated protein 1)
